# ZNF705G (zinc finger protein 705G)

Organism: Homo sapiens
Source: ChEA3, GTEx co-expression library
Content: the 300 genes whose expression follows the factor's most closely across GTEx samples

Co-expressed genes (300):
CCT8L2 UBQLN3 SPMIP3 SAXO1 BTG4 C20orf141 CSE1L-DT EFCAB3 IQCF1 C10orf62 PLCZ1 TEKT5 ZC3H11D C10orf120 CCIN SPMAP2 LINC01255 SUN3 ASB17 CFAP97D1 CAPZA3 TCP11 LEMD1 CALR3 PROCA1
FSCB LINC01500 ADAD1 TSPAN16 TRIML1 FNDC8 ACTL7A NT5C1B HSF2BP TEX44 LINC00927 CCDC70 DIAPH3-AS1 PWRN2 CEP295NL LINC01471 GABRG3-AS1 ZBTB20-AS1 LINC00658 DRICH1 TEX55 TMEM210 RFPL3S GARIN3 LARGE-AS1
NSUN4 CRISP2 CST13P PHF7 GARIN1B FBXO24 C9orf153 SPATA31F1 FBXO39 GAPDHS RGSL1 CIMIP2A ISG20L2 BOD1L2 AKAP3 CRPPA-AS1 CCDC54 MIR663AHG ODF2 LINC02241 EFCAB6 LINC01350 C11orf65 TMCO2 PGK2
BANF2 TMCO5A CCDC196 GARIN2 SPATA19 UBL4B WBP2NL SPEM1 GARIN5B MEIOC GSG1 C16orf82 MARCHF10 ADAM29 KLHL10 TSGA13 HMGB4 PRSS54 LINC02466 CATSPERT TEX35 CHCT1 CCT6B MAEL SPATA42
CDIPTOSP ACSBG2 ZFAND4 GTSF1L PRM1 IGSF11-AS1 RNF148 SPEM2 ACTRT3 IRGC OAZ3 CSMD2-AS1 LRRC9 SPATS1 SOX30 SUN5 DAB1-AS1 SPMIP4 DEUP1 SPACA4 ZPBP LINC01241 MISFA SPATA12 FSCN3
CCDC89 AKAP4 SPACA1 SCP2D1-AS1 TTC29 EQTN TULP2 ROPN1B ELOA2 TBC1D21 FTMT SPACA7 FAM186B GTSF1 DDI1 SLFNL1 DNAJB8 ACRV1 LINC02492 RGS22 LINC01095 RPGRIP1 IQCF2 CYLC2 TMEM239
PDCL2 TTLL10 MLF1 TEX36 UBE2U CIMIP6 ODF1 CIMIP4 LRRC36 ACTL9 DDX20 CASC16 GARIN5A BAG5 RNF151 ADIG TPD52L3 CCDC185 SMCP SPATA33 NAALADL2-AS3 SPATA31J1 IL13 IQCF3 PRSS37
LINC01539 ADAM32 DBIL5P TSACC TNP1 PABPC3 LINC01304 SPATA31G1 LINC02583 SPA17 CABYR CT62 CPA5 LINC00347 PRR30 ERICH2 C4orf51 SPMIP9 OR2H1 GK2 CBY2 PRSS55 PHACTR2-AS1 BPIFA3 CCDC27
RBMXL2 C1orf185 IZUMO2 GALNTL5 ABHD1 CNBD1 RNF133 TMEM270 TXNDC2 CST8 CFAP184 SPATA31D5P C3orf22 ZNRF4 ACTL7B PLCE1-AS2 IQCM MROH2B KIF2C PFN4 CPEB2-DT LINC01191 PPP1R2B SMG7-AS1 SPATA46
STARD13-AS LRRC74A SMKR1 CAGE1 TTLL2 TRIM36 RPL10L POTEC AKNAD1 SPATA4 SPATA17 LINC01717 RNF32 CCDC7 DSCR8 PAPOLB SSMEM1 NFILZ TBATA RNASE11 SPATA31D1 FANCD2OS LINC01676 SPPL2C SPATA3-AS1
LINC00616 SPMIP5 LINC03156 C9orf43 MORC2-AS1 CCDC83 VWA3B LELP1 SCP2D1 ROPN1L MS4A6E LINC01548 TEKT3 STPG3 LINC02901 CCDC87 TEX53 TTC23L LRRC27 SPATA16 TEX48 ST7-OT4 CFAP206 SLC9B1 SLIT1-AS1
NUP210L PIH1D2 GRID1-AS1 TSKS ACTRT2 AGBL5 LINC00692 SEPTIN4 LCA5L TCP10L TPPP2 C16orf90 LRIT1 AKAP14 RGPD4-DT FIMP1 CCDC169 DYDC1 TEX38 LINC02401 PRSS58 YBX2 DRC10 SEPTIN12 LYZL1
